Phenotype: thyroid follicle
Species: Danio rerio
Database: ZFIN single-gene phenotypes, by affected structure or process
Description: Portion of tissue formed form thyroid follicle cells that forms along the midline in pharyngeal mesenchyme.  The follicles are not encapsulated by connective tissue.
Identifier: ZFA:0001072
Synonyms: thyroid follicles
Parent terms: is a anatomical entity; is a portion of tissue; part of endocrine system
Aspect: zebrafish anatomy

Genes whose perturbation gives this phenotype (18):
- bcl2l1 (BCL2 like 1): (hypoplastic) WT + MO1-bcl2l1 ZDB-PUB-120430-11
- duox (dual oxidase): (mislocalised) duox<sa9892/sa9892> ZDB-PUB-190201-2; (increased size) duox<sa9892/sa9892> ZDB-PUB-190201-2; (increased size) duox<sa13017/sa13017> ZDB-PUB-190201-2; 14 more
- duoxa (dual oxidase maturation factor): (hyperplastic) duox2<ulb5/ulb5>; ulb4Tg ZDB-PUB-180406-4; (increased amount) duox2<ulb5/ulb5>; ulb4Tg ZDB-PUB-191106-8
- gbp1 (guanylate binding protein 1): (apoptotic) rj50Tg + MO1-gbp1 ZDB-PUB-210702-7; (decreased area) WT + MO1-gbp1 ZDB-PUB-210702-7; (decreased distribution) WT + MO1-gbp1 ZDB-PUB-210702-7; 1 more
- glis3 (GLIS family zinc finger 3): (disorganized) AB + MO2-glis3 ZDB-PUB-191206-9; (morphology) AB + MO2-glis3 ZDB-PUB-191206-9; (decreased amount) AB + MO2-glis3 ZDB-PUB-191206-9; 1 more
- hand2 (heart and neural crest derivatives expressed 2): (decreased amount) hand2<c99/c99> ZDB-PUB-070711-33
- klc2 (kinesin light chain 2): (decreased amount) WT + MO2-klc2 ZDB-PUB-210430-6; (thyroxine decreased amount) WT + MO2-klc2 ZDB-PUB-210430-6
- ntn1a (netrin 1a): (mislocalised) s843Tg; ulb1Tg + MO2-ntn1a ZDB-PUB-141030-1; (position) WT + MO2-ntn1a ZDB-PUB-141030-1; (cell decreased amount) ulb1Tg + MO2-ntn1a ZDB-PUB-141030-1
- pax2a (paired box 2a): (aplastic/hypoplastic) ulb4Tg + CRISPR5-pax2a ZDB-PUB-180406-4; (morphology) pax2a<uy221Tg/uy221Tg> ZDB-PUB-161013-9; (aplastic) pax2a<tu29a/tu29a> ZDB-PUB-020716-11; 1 more
- slc16a2 (solute carrier family 16 member 2): (decreased amount) WT + MO3-slc16a2 ZDB-PUB-140513-223; (increased size) slc16a2<ihb567/ihb567> (AB) ZDB-PUB-210828-23; (increased size) slc16a2<ihb566/ihb566> (AB) ZDB-PUB-210828-23
- slco1c1 (solute carrier organic anion transporter family, member 1C1): (hyperplastic) slco1c1<biu16/biu16> ZDB-PUB-191206-10; (increased amount) slco1c1<biu16/biu16> ZDB-PUB-191206-10; (increased distribution) slco1c1<biu16/biu16> ZDB-PUB-191206-10; 1 more
- tg (thyroglobulin): (increased size) tg<ihb568/ihb568> (AB) ZDB-PUB-210828-23; (increased size) tg<ihb569/ihb569> (AB) ZDB-PUB-210828-23
- thraa (thyroid hormone receptor alpha a): (decreased distribution) AB + MO4-thraa ZDB-PUB-160124-1; (cell decreased volume) AB + MO4-thraa ZDB-PUB-160124-1; (decreased amount) AB + MO4-thraa ZDB-PUB-160124-1
- thrb (thyroid hormone receptor beta): (increased distribution) AB + MO4-thrb ZDB-PUB-160124-1; (increased amount) AB + MO4-thrb ZDB-PUB-160124-1; (increased size) AB + MO4-thrb ZDB-PUB-160124-1; 3 more
- tpo (thyroid peroxidase): (absent) tpo<zf3605/zf3605> (TU) ZDB-PUB-220405-2; (increased amount) tpo<zf3605/zf3605> (TU) ZDB-PUB-220405-2; (increased distribution) tpo<zf3605/zf3605> (TU) ZDB-PUB-220405-2
- tshba (thyroid stimulating hormone subunit beta a): (decreased distribution) tshba<ihb570/ihb570> (AB) ZDB-PUB-210828-23; (decreased amount) tshba<ihb570/ihb570> (AB) ZDB-PUB-210828-23
- tshr (thyroid stimulating hormone receptor): (hypoplastic) ulb4Tg + CRISPR1-tshr ZDB-PUB-180406-4; (decreased size) y1Tg + MO1-tshr ZDB-PUB-110713-44; (decreased amount) y1Tg + MO1-tshr ZDB-PUB-110713-44; 1 more
- wwtr1 (WW domain containing transcription regulator 1): (decreased amount) WT + MO1-wwtr1 ZDB-PUB-151021-16; (spatial pattern) WT + MO1-wwtr1 ZDB-PUB-151021-16; (decreased diameter) WT + MO1-wwtr1 ZDB-PUB-151021-16
